GO term: aminopeptidase activity
Species: Escherichia coli K-12
Database: Gene Ontology annotations
Description: Catalysis of the hydrolysis of a single N-terminal amino acid residue from a polypeptide chain.
Identifier: GO:0004177
Parent terms: is a exopeptidase activity
Child terms with annotated genes: initiator methionyl aminopeptidase activity (1); alanyl aminopeptidase activity (1); tripeptide aminopeptidase activity (1); metalloaminopeptidase activity (8)
Aspect: molecular function
Evidence codes: IBA biological aspect of ancestor; IDA direct assay; IEA electronic annotation

Genes annotated directly (9):
- pepN (aminopeptidase N): enables, IDA PMID:14663077; IEA
- pepP (Xaa-Pro aminopeptidase): enables, IDA PMID:2851590; IEA; IBA
- pepQ (Xaa-Pro dipeptidase): enables, IBA
- ypdE (aminopeptidase YpdE): enables, IDA PMID:15901689
- ypdF (aminopeptidase YpdF): enables, IDA PMID:15901689; IEA
- pepB (aminopeptidase B): enables, IDA PMID:20350528; IEA
- iap (alkaline phosphatase isozyme conversion protein): enables, IDA PMID:385340
- pepA (aminopeptidase A/I): enables, IDA PMID:2670557; IEA; IBA
- mtfA (Mlc titration factor): enables, IDA PMID:22178967; IBA; IEA

Further genes annotated to more specific terms (4):
- frvX (peptidase M42 family protein FrvX)
- pepT (peptidase T)
- sgcX (putative endoglucanase with Zn-dependent exopeptidase domain)
- map (methionine aminopeptidase)
